Phenotype: imipramine resistant
Species: Caenorhabditis elegans
Database: WormBase phenotype annotations
Description: Animals fail to respond to the concentration of imipramine that elicits a response in control animals. Alternatively, animals require increased concentration or longer exposure to this compound to elicit the response compared to control animals.
Identifier: WBPhenotype:0000340
Parent terms: is a drug resistant; is a chemical resistant; is a inhibitor of serotonin uptake variant
Child terms with annotated genes: egg laying imipramine resistant (66)

Genes whose perturbation gives this phenotype (10):
- egl-15 (Myoblast growth factor receptor egl-15;receptor protein-tyrosine kinase): (allele) WB:WBVar00089531; (allele) WB:WBVar00090177; (allele) WB:WBVar00317404; 1 more
- egl-24: (allele) WB:WBVar00089603
- egl-31: (allele) WB:WBVar00089519
- egl-36 (Potassium voltage-gated channel protein egl-36): (allele) WB:WBVar00089711
- egl-38 (Paired box protein 5 homolog): (allele) WB:WBVar00089608
- egl-47 (putative G-protein coupled receptor egl-47): (allele) WB:WBVar00089946
- egl-5 (Homeobox protein egl-5): (allele) WB:WBVar00089533
- lat-1 (Latrophilin-like protein 1): (RNAi) WBPaper00006420
- paqr-2 (Adiponectin receptor protein): (allele) WB:WBVar00089604
- sel-10 (F-box/WD repeat-containing protein sel-10): (allele) WB:WBVar00089942

Further genes annotated to more specific terms (57):
- egl-1 (Programmed cell death activator egl-1)
- srf-4
- egl-12
- tra-2 (Sex-determining transformer protein 2)
- egl-42
- sup-10 (Putative potassium channel regulatory protein sup-10)
- unc-85 (putative histone chaperone asf-1)
- egl-8 (1-phosphatidylinositol 4,5-bisphosphate phosphodiesterase;1-phosphatidylinositol 4,5-bisphosphate phosphodiesterase beta egl-8;Phosphoinositide phospholipase C)
- hlh-3 (Helix-loop-helix protein 3)
- C05D2.11 (ncRNA)
- egl-37
- egl-17 (uncharacterized protein)
- egl-9 (Hypoxia-inducible factor prolyl hydroxylase)
- egl-14
- daf-4 (Cell surface receptor daf-4;Serine/threonine-protein kinase receptor;receptor protein serine/threonine kinase)
- unc-43 (Calcium/calmodulin-dependent protein kinase II association-domain domain-containing protein;Calcium/calmodulin-dependent protein kinase type II)
- egl-28
- egl-26 (Egg-laying defective protein 26)
- lin-29 (C2H2-type domain-containing protein;Zinc finger transcription factor lin-29)
- unc-53 (Adapter protein unc-53;Calponin-homology (CH) domain-containing protein)
- egl-45 (Eukaryotic translation initiation factor 3 subunit A)
- let-60 (Ras protein let-60)
- egl-43 (Zinc finger protein egl-43)
- egl-21 (Carboxypeptidase E)
- egl-11
- lin-7 (Protein lin-7 homolog)
- egl-13 (HMG box domain-containing protein;Transcription factor egl-13)
- egl-30 (Guanine nucleotide-binding protein subunit alpha)
- egl-20 (Protein Wnt)
- exp-3
- egl-6 (G-protein coupled receptors family 1 profile domain-containing protein)
- her-1 (Protein her-1)
- srf-8
- egl-32
- egl-34
- syd-2 (Liprin-alpha)
- egl-23 (Potassium channel domain-containing protein)
- unc-93 (Putative potassium channel regulatory protein unc-93)
- srf-9
- egl-50
- unc-70 (Spectrin beta chain)
- egl-27 (Egg-laying defective protein 27;GATA-type domain-containing protein)
- egl-10 (Regulator of G-protein signaling egl-10)
- exp-2 (BTB domain-containing protein)
- egl-49
- egl-33
- unc-58 (Potassium channel domain-containing protein;Uncoordinated protein 58)
- egl-46 (Transcription factor egl-46)
- sup-9 (Two pore potassium channel protein sup-9)
- egl-2 (Potassium voltage-gated channel protein eag)
- egl-44 (TEA domain-containing protein;Transcription enhancer factor-like protein egl-44)
- sdc-1 (C2H2-type domain-containing protein;Zinc finger protein sdc-1)
- unc-54 (Myosin-4)
- unc-86 (Transcription factor unc-86)
- unc-103 (Cyclic nucleotide-binding domain-containing protein;Potassium voltage-gated channel unc-103)
- unc-59 (Septin)
- egl-4 (cGMP-dependent protein kinase;cGMP-dependent protein kinase egl-4)
